AT4G01280 (part 1 of 3)
Arabidopsis thaliana, AGRIS AtRegNet

DAP-seq targets, PMID 27203113 (6636):
AT1G44760, AT5G56260, AT5G41130, SSP, CHX10, AT5G22930, AT5G62900, AT4G12580, LBD25, AT1G49960, AT5G51500, CM3, AT3G30370, AT1G68430, AT5G34854, AT2G33760, AT1G10410, AT1G53450, TT4, AT3G46585, AT4G15670, AT1G57790, AT2G29679, AT2G22320, AT4G31290,
CYCD4;2, AT3G42786, AT1G06590, AGO3, AT2G19250, PDC2, AT1G56300, AT3G01750, AT5G46025, AT3G04660, PDF2.1, HSP81-2, AT2G21560, AT4G14301, YUC4, AT1G35250, AT2G17723, AT5G43390, AT5G34780, AT4G32285, scpl38, AT2G30720, AT2G39980, AT1G76705, AT2G28671,
AT3G14205, AT2G15930, PIN1AT, AT1G47410, AT5G57790, PRA1.B2, AT2G21310, AT5G33260, PUB8, LCR43, VGDH1, AT1G47765, TSF, AT2G27700, AT2G44798, AT1G42888, AT3G13560, XERICO, AGL13, AT1G70780, AT1G13680, AT5G24990, ATG13, AT1G02300, AT3G62550,
AT2G43490, SCRL7, CID3, AT3G55672, AT5G42170, AT4G08602, AT2G25730, AT5G06120, AT5G60966, AGT3, SUV2, DFL2, AT3G20640, AT2G14500, AT2G43535, AT5G04550, AT5G25615, SULTR3;1, AT2G19120, AT4G04820, AT5G39205, AT4G13060, AT2G03500, AT3G23245, AT1G17130,
AT4G31880, TIFY10B, ARR4, AT3G44710, AT3G15870, AT5G11680, ML4, AT5G64420, AT4G14350, AT2G07540, AT2G22790, AT3G24690, BRU6, AT2G22030, AT2G04115, AT1G52350, AT5G55650, UMAMIT22, AT3G26590, ACA8, MMT, UBP5, AT3G05327, MAPKKK13, AT5G41420,
AT5G44820, SK9, AT3G27329, AT1G22350, AT3G01190, CYP78A8, AT3G62160, AT4G26255, PIRL2, AT1G02080, AT4G25225, JMJ18, HB22, AT4G19400, AT5G34870, AT1G02660, TMKL1, AT1G75510, AT3G43670, AT4G28890, AT2G12083, E1 ALPHA, EMB3103, AT3G14260, AT3G11860,
AT3G62010, PLA2-BETA, AT3G47940, AT3G27210, AT2G32430, AT3G45243, AT4G03810, AT5G04170, AT1G34041, PRMT7, AT1G49220, AT3G20820, MAM1, TPS3, ARPN, GLE1, AT5G28250, EXL5, AT4G05430, ACR1, AT5G38510, AT4G31350, AT1G65985, AT5G36125, AT2G25690,
AT1G27240, AT3G29805, ZFP4, AT4G02930, UBP19, AT4G01240, AT1G79150, G18E, ATG8D, AT5G65207, AT3G47920, PIP2;8, AT3G46260, AT3G12915, BOP2, FBS1, SNC4, MIOX4, AT5G34852, CCT, AT5G49015, AT1G26730, AT5G42470, AT1G20550, ABCC1,
TPL, CUC3, LCBK1, AT1G16500, AT3G45525, GA2OX8, GPX2, LUL3, CIPK25, AT4G13760, AT1G50050, TOR, AT1G05577, MIRO2, AT3G46490, AT4G34760, SUS4, AT2G24670, RBL, RABG3A, CPK13, AT5G06030, CPK21, AT2G17760, XPB1,
AT4G29950, AT4G28930, AT5G10780, AT2G16225, AT5G42092, HSP17.6II, AT1G47680, AT4G09810, AT5G62280, TMK1, AT5G44310, AT3G18950, AT5G22210, IAA28, HKT1, AT1G36310, AT1G35040, LBD10, AT5G28070, RPA1A, IP5PII, AT4G08869, AT2G05950, CZF1, AT3G29260,
KLCR3, IPT2, AT5G42610, AT3G30200, AT4G08450, HAI2, AT1G78355, IQD12, AT3G05080, GT13, AT4G38080, AT3G20610, MYB68, COPT2, AT3G58690, AT3G13270, AT2G16140, NUDT9, AT3G23270, AT2G15950, AT1G43330, AT3G29385, KCO1, YSL6, AT5G28550,
BT1, AT5G45440, RPE, WRKY15, AGL102, SP1L1, AT5G40316, AT1G30710, AT2G02190, AT1G57760, EMB2788, AT1G31540, CHR4, AT2G03010, RIP1, MYB96, AT5G28056, AT1G62770, AT4G01000, AT3G07320, AT4G02733, AT5G16610, AT3G45570, AT2G20780, AT3G23650,
ABI3, RCI2A, AT5G57060, AT5G38260, AT2G18323, CYP705A16, AT5G10210, AT4G29100, AT2G03570, XTH21, PAR1, PSBP-1, LCR49, AT4G37240, NRPE7, emb1473, CKS2, EHD2, AT3G58020, AT3G60380, EDA1, KCS13, AT5G36240, CRF3, AT4G11310,
AT5G36903, AT1G36940, AT3G13900, ELF3, AT1G55000, AT1G77780, AT3G60980, AT4G22545, AT5G59000, AT2G24950, AT4G04635, LYK4, AT2G23093, AT1G50410, AGO10, SOL1, GLK2, AT5G23665, AT5G03640, AT2G29060, AT5G01300, AT4G22870, AT1G30020, PUM12, ASE1,
AT1G57840, AT1G66460, AT2G04870, AT1G35610, RDUF1, AT4G15700, PAO5, AT3G49460, AT1G43995, AT2G17110, AT5G52330, AT3G43710, AT1G31670, AT5G59350, AT5G11325, AT3G46400, AT5G27603, AT2G36110, AT4G20830, CYP705A12, TON1A, AT1G30350, AT3G31909, AT1G65110, AT4G05594,
ADT4, AT1G29520, AT3G15760, AT5G37990, AT2G05915, AT5G11940, PAE2, AT1G48330, PLIM2a, AT3G13610, RGTA1, MEKK1, AT3G21680, ALA3, AT1G54955, AT1G36300, AT1G75580, COR27, AT3G29762, PHT1;2, AT3G55020, AT4G29654, AT5G33415, AT1G61740, PP2-A2,
AT2G19400, AT1G23460, AT2G44010, AT2G31370, ZML2, AT5G38240, AT5G03837, AT2G02670, AT2G42040, SEC8, ADH1, AT1G36280, FUT10, LOH2, AT1G56390, AT4G31875, AT3G06000, AT4G34920, UBC29, AT1G32710, AT4G22110, AT1G58420, AT5G35140, PGSIP8, AT1G31090,
TRM10, AT2G16895, CXE16, AT2G06390, EXPA23, PUP11, AT4G32340, AT5G35970, AT3G01360, NAC096, AT5G46060, ARL, BPS1, RPA, PHT2;1, GH9C3, AT4G03290, AT3G01490, AT5G56200, AT3G43880, AT3G29615, NAT7, TPS03, PIL2, AT1G32763,
BGAL2, AT4G34750, AT3G57160, AT5G45850, CIPK20, AT5G65880, AT3G42780, OZS1, SVP, AT2G14206, AT2G16840, AT3G61571, AT3G51400, AT1G29090, AT4G07662, AT2G13115, BBX29, AT4G08135, AT3G29639, LCR12, AT5G40180, DEG1, OFP9, AT1G13930, AT1G53100,
pPLAIIIbeta, AT4G24480, AT1G77650, AT1G69360, UMAMIT32, MIR847, LBD7, AT1G60120, AT2G06560, AT3G13120, AT4G15450, AT5G28605, AT5G12360, AT1G43940, AT3G45270, MIR319c, AT2G14160, AT3G44605, AT5G52530, AT3G44100, AT3G43270, AT2G34040, NAI2, RS40, AT1G20240,
AT4G32100, AT5G40860, AT2G39805, RLP53, AT5G53740, AT2G25740, AT5G35780, AT3G46480, AT1G19835, THAS1, RABG3E, ATHM2, AT1G60010, AT4G10190, AT3G45285, LCR39, AT5G44973, UGT78D3, AT3G22850, TRP1, TET14, DWF4, RAB7A, ORA47, AT1G47380,
VDAC5, AT2G01060, AT4G28920, AT4G19220, AT1G22670, AT2G17055, AT1G80130, AT1G51930, AT5G66790, AT5G47928, AIF1, CYP79B2, AT2G03380, AT1G25480, CYP709B3, AT1G51970, AT3G30416, AT5G28823, AT4G09090, AT2G24696, AT3G43750, LACS3, AP2, AT3G44950, AT3G05980,
AT1G20490, AT1G33760, CPL1, TPS2, PREP1, AT1G47340, DAC, AT1G61620, AT1G31030, AT1G30250, MEMB12, AT5G12270, UGP1, AT4G27885, CDKD1;3, AT1G75530, GILP, AT3G46720, AT2G04730, AT5G37940, AT1G70640, AT3G32305, TRZ1, EIR1, AT2G37290,
AT2G19582, GMI1, UMAMIT14, AT3G19550, AT1G69130, AT5G14360, PDK, CYP51G1, AT4G05070, AT3G15548, D27, AT1G75060, WOX4, AT1G44830, AT1G35900, NUDX14, SADHU6-1, AT3G51090, COPT3, AAP5, IREG3, AT2G04810, AT4G29920, AT3G15680, AT3G06410,
AT4G19510, AT5G29090, WAT1, AAP3, AT2G13990, AT1G34281, AT3G29636, BGLU6, PSS1, AT4G37830, AT5G44380, AT2G16000, GRF13, AT5G40020, NAPRT1, PnsB3, STRS1, ALDH3F1, XTH30, OST1, emb1967, AT1G67460, AT5G16090, TGA10, AT1G12663,
AT1G63410, CYP89A6, AT3G55710, LCR84, AT4G12410, AT5G51845, AT3G10460, MAN5, CIPK17, AT3G53990, AT2G04720, AT5G17500, AT2G16220, LCV2, AT5G51740, AT4G06538, AT4G10695, TMT1, RR13, AT3G42160, AT5G15040, GUS3, AT3G17225, AT2G05750, PUB15,
AT3G28940, PAP7, AT2G01240, AT3G20705, AT4G06748, AT5G34871, AT1G73600, AT1G32020, CKX2, AT5G35610, TFIIB, AT1G27540, PUX1, AT1G24600, GRF3, AT2G11850, AT5G43420, AT5G36226, CYP702A2, AT1G50140, MAP65-1, AT3G14517, AT4G02489, AT2G05753, AT2G10460,
AT1G13940, CLS, TBL43, KCS10, AT1G26590, AT5G57010, AT2G22930, AT1G34320, AT3G26539, PLAT3, NHL2, AT5G03450, AT5G28260, AT5G35680, AT5G04045, SOM, AT3G21950, AT3G25810, AT3G52950, AT2G02870, AT1G73920, AT3G43980, AT1G53163, DSS1(I), AT2G37585,
AT5G41690, AT3G54570, NF-YA5, UBC12, FLN1, AT5G25102, AT5G54790, PAP11, AT4G34730, AT4G11180, LCR47, AT2G27200, AT2G46572, RD21A, AT1G12080, AT4G16080, TRFL2, AT3G58430, WCRKC1, AT4G14820, CYP705A24, SHM3, AT1G55700, PAF2, AT2G23834,
BGAL4, MET1, AILP1, AT1G32570, AT1G03640, GATA13, AT1G26350, BPM6, AT1G26240, AT1G51790, AT4G34330, AT2G09810, AT1G47830, AT1G49900, AT3G11800, UBQ14, ABCA1, AT5G24390, AT1G04650, AT3G06570, AT1G51200, AGL55, AT1G74680, PRP40B, AT1G20030,
CAM8, AT4G02660, PEL1, CID9, AT4G26820, AT4G26130, AT2G14095, AT1G42960, GGR, AT1G06700, AT5G46520, AT1G70820, SCL14, AT2G34655, AT1G47813, AT3G22230, AT3G04445, AT4G28815, AT3G27870, AT5G28894, AGL8, AT1G47810, CB5-A, AT5G03330, LOG8,
AT5G47950, AT1G44050, AT3G11850, HAT22, AT5G50140, CGL1, AT1G21835, AT3G43420, BGLU31, AT1G70680, AT1G13605, AT3G15700, AT5G28720, WUS, AT3G24506, AT4G14650, AT1G61710, PNC2, PGP10, AT1G70020, AT3G43200, AT5G11230, BPC1, AT1G67520, MEE55,
AT4G31790, AT1G11362, AT3G58060, SAE2, AT5G45276, SEX1, AT1G28720, AT5G49465, AT4G09565, AT2G31432, AT5G49130, AT3G44093, ZIP5, AT1G38140, AT2G15555, MYB114, EBF1, AT3G61500, GBF4, RUB1, AT5G66950, AT5G15190, GAE5, NdhU, BLH5,
AT3G01327, SCRL16, ALG10, CIPK4, MYB305, AT3G43402, AT4G15270, CDF1, AT4G10370, AT3G22150, RR24, RING1B, AT2G37020, AT2G14661, AT4G13710, AAR3, MIR169j, SMAP2, GAD2, AGL86, AT1G52110, BBX19, AT5G61710, FWA, AT1G09920,
AT3G03852, AT4G08038, SOS2, J8, NSP1, AT5G25240, AT2G04180, GL3, AT3G45670, AT2G21905, CHIA, AT4G11970, AT1G42420, AT5G02000, AT4G04960, AT1G47980, PAL3, AT3G31430, AT1G34405, AT4G08200, AT5G44260, AT2G27780, AT1G27580, MSRB7, AT5G59100,
AT3G17230, LETM1, RTV1, AT4G09890, AT3G58080, SMG7, AT5G37890, AT1G20100, AT1G56640, MES11, AT5G55893, AT3G02630, ATH1, AT2G14247, AT3G54410, AT3G18560, AT1G56500, AT2G18840, AT3G57950, APRR6, AT1G51355, AT5G35601, AT4G04316, AT3G20450, AT5G19700,
emb2386, AT3G43540, AT5G26320, AT5G66580, RSR4, AT2G28960, AT5G47020, AT1G47610, CSLA02, NET1B, WOL, GPAT5, EB1a, AT4G08340, AT1G60680, PIP5K9, SFP1, AT2G02720, NRT1.1, PSAO, PHT1;6, MAB1, AT1G14600, BBX8, AT1G56660,
MIR850, AT2G27180, AT4G03926, ORP1B, LCR42, CBL9, PHT1;1, LEA14, CYC3B, AT3G45990, GSL1, AT5G49138, AT3G58600, AT4G39190, ATS3, AT1G68490, AT5G45310, AT5G05880, AT1G05805, SSN2, AT4G08240, AT1G63720, AT2G16420, HDG11, AT2G19940,
GH9B11, AT4G24420, AT2G23910, AT2G17940, AT5G25990, AT2G23450, AT2G41270, IQD28, AT4G01350, CCB4, AT1G75600, AT1G27220, AT3G31910, AT3G49220, AT5G58370, AT3G26880, AT2G04047, NHL8, PHOT1, SPCH, HAF01, AT3G42721, WRKY42, AT3G50350, MSL5,
BGLU4, CPK5, AT4G10360, AT4G30030, BRH1, VATG3, RVE1, HDG8, AT4G08090, AT4G05400, UBP15, AT5G44690, AT3G62350, AT1G50800, AT2G32490, AT5G10320, AT4G18870, SPL2, AT3G49070, AT2G33830, AT1G73610, AT5G55620, AT1G03022, SADHU1-2, FRO8,
ftsh4, AT4G27654, AT1G30280, FD, AT4G17915, CHX15, IQD13, ELF4-L2, AT2G20835, AT1G33607, AT2G11522, TEM1, AT1G12170, AT5G35995, AT3G30245, AT5G47050, AT2G03490, AT3G49550, AT4G06632, AT4G01505, scpl35, AT4G03150, PME38, LSH10, AT4G09462,
AT3G50940, AT5G58660, AT3G62320, CYP71B26, AT2G29240, AT2G19825, AT2G20619, AT3G60610, AT5G37473, AT1G26797, AT2G04360, CYP71A12, RHL41, CSTF64, AT1G76570, DML3, AT2G10940, AT4G01530, AT3G28985, QUL2, RPA70D, JAL34, MTM2, AT3G04540, AT5G44360,
CARA, AT4G19780, AT1G44000, AT1G44030, EMB3111, AT1G49460, FKF1, AT3G30335, AT5G43920, MEE8, AT1G75640, AS2, CDC20.3, PUB23, APT2, AT4G07990, AT1G65483, AT2G23530, AT1G59675, THY-2, ZF14, AT2G15360, AT5G08690, ENODL5, AT3G22968,
NTT, AT1G18130, RPS18C, AT5G46130, AT1G66100, UGT72E2, AT5G57170, CAK4, AT1G45140, OFP13, UBP20, HAF2, AT3G28350, AT3G20590, AT3G62860, AT1G33300, CXXS1, AT1G77640, BUB3.1, PEX1, ITPK1, AT2G31390, MYB27, ALPHA DOX2, QRT1,
AT3G30170, AT5G42203, AT2G37950, AT4G08530, PGL34, AT5G35405, ERCC1, AT4G30670, MIR166d, AT5G46160, AT3G15250, AT2G06040, OFP3, AT1G20250, ckl7, GCT, AT1G31319, YAK1, PERK4, AT1G28140, ALY1, AT5G48510, AT2G34890, HA7, AT2G10921,
AT3G44640, AT1G52460, ML1, AT5G50840, AT5G33253, AT4G11930, MIR397a, SBH1, AT1G42300, DIP2, AT4G04580, AT3G27965, AT2G22955, AT1G79190, CYP38, AT3G25080, SOG1, AT5G12900, AT3G26610, AT4G39361, AT3G44262, GATA5, NUA, AT3G52800, AT3G52440,
AT5G55660, WRI1, AT5G34840, AT5G26286, NAP12, APT3, AT2G40480, AT3G27831, ACR10, OCT2, AT1G35210, AT2G36632, AT5G38270, TPPB, AT3G29820, CAX1, AT3G29570, AT3G49630, AT2G24550, AT1G20890, CBF2, PUB26, AT1G52130, AT4G19720, AT5G03970,
AT1G51610, WRKY31, HESO1, ACD32.1, AT1G07690, AT4G04880, PR1, ATSYP24, AT1G42460, AT4G10613, AT5G57565, AT3G60440, AT1G48070, AT1G32660, AT3G62110, AT5G25410, MLO3, GONST1, DFL1, SAC8, AT1G49580, AT3G19360, AT1G19320, ALN, ESP,
ROC3, AT1G21730, AT5G22860, AT5G61910, PRR5, AT3G44215, AGL87, AT3G60150, CYP71B14, AT4G08990, DME, KAT2, AT2G40430, AT1G11150, ICS2, AT3G52960, AT2G04080, NF-YB1, AXR1, AT2G28130, CYP710A3, XTH20, AT1G31550, AT1G64470, HCF164,
ATSDI1, AT3G08930, AT4G12360, RVE8, AT1G11170, AT3G62820, LCR3, AT4G11400, AT1G06090, AT2G20350, PP2-A5, AT1G61688, AT2G38510, AT2G33520, AGO2, AT5G54067, AT2G26050, AT3G53668, BBX31, AT5G48490, CYP724A1, AT5G41630, AT1G61260, AT5G66053, LBD32,
AT5G46640, AT4G19760, AT5G25420, AT5G35608, AT4G14060, AT1G25550, AT5G44572, XYP2, AT1G10800, AT5G24050, CAT3, AT3G07830, PER64, APD1, AT5G50450, AT3G30813, Cand8, AT1G10300, AT1G52860, emb2076, AT5G23550, AT5G43670, AT5G22870, AT1G69650, AT3G18840,
AT1G30784, GrxC5, AT5G50370, GME, AT3G19950, AT4G03680, ACA10, PGR5-LIKE A, AT1G33260, AT4G32370, AT5G56830, AT5G42955, NBR1, DEG4, AT5G28300, AT4G03530, LBD35, AT5G67411, AT3G03580, AT4G10600, AT2G29995, AT5G43401, LBD9, AT5G21030, CYP89A2,
AT4G14403, AT1G27820, AT5G02420, AT3G46370, AT1G43777, IAMT1, AT1G36500, CPK4, ZW18, GNC, DAW1, GSTF9, AT3G07010, AT5G45275, PTAC16, MEE59, AT1G60505, AT2G20080, AT4G04957, LCR37, AT2G38920, PPC1, HB-12, AT5G14280, ERD3,
AT1G12030, HB24, AT3G05050, GILT, AT4G26190, AT2G07180, AAP1, AT5G41810, WRKY74, CPK17, AT5G35356, MIF3, AT5G49420, AT1G15620, AT4G27652, AT3G29440, WNK9, DMT2, AT5G42250, AT4G22450, CRK1, AT5G05220, AT4G09700, FBA5, AT4G23080,
AT4G16550, AT2G42990, AT2G37050, AT1G27900, AT3G22970, NST-K1, AT1G36730, NPC2, AT4G35120, AT1G75670, EXPA12, AT1G09245, ABCC14, AT1G73480, AT2G05800, AT1G59740, RIPK, OXS3, AT2G26940, AT1G30282, MLO12, SCPL51, RPAC43, AT4G19520, HIPP25,
AT2G17540, SSL1, AT3G30849, BHLH32, HCF243, AT1G52950, LCR19, bZIP44, AT1G24310, GGPS1, AT1G21000, AT2G40765, APL, AT5G19050, AT5G10750, FZR2, CPNIFS, AT3G31920, F3H, LPP2, PHR1, UPB1, AGL6, AT5G46510, AT2G25550,
AT2G27385, FMO GS-OX1, AT1G14940, AT5G64730, GDU2, AT2G34030, BET9, AT3G45275, RBL3, SPL14, BUB3.2, AT5G48460, AT5G19175, AT2G41415, AT3G49307, AT4G39020, EXP3, AT1G36925, AT2G31730, CPUORF47, HIPP21, AT4G15720, AT1G32928, AT4G08956, AGL17,
NAC046, RR22, AT5G28495, ASY1, AT1G70430, AT3G13740, AT2G05050, ATOBGM, AT2G09960, AT1G42210, NIG, ARI15, AT1G42699, SULTR1;1, AT5G28524, RSL2, IPT3, Plsp2A, AT1G44085, RAD51B, AT5G51570, HHP4, AT1G10350, ABCG38, AT1G80120,
AT1G47940, AT3G11930, CM1, AT5G38192, AT5G28515, AGL14, MYB121, RHA1, RBP47A, AT4G00238, NAC099, AT5G17650, SCRL5, AT2G23900, CSP41A, AT2G35250, PRS3, AT3G43410, AT5G56100, ATPD, HBI1, EMB2816, DER2.2, AT1G31040, PYL1,
AT1G68820, AT5G04780, EIF3B-2, AT1G77145, GEX1, NIP4;1, AT2G42460, AGL46, AT4G33980, RIC10, AT1G23570, AT2G31140, AT1G70790, AT5G33421, GLP9, ABCI13, ATB' ALPHA, AT5G34450, AT2G47670, APG12B, CYP81D2, AT3G42450, AT3G60520, AT2G18070, AT5G66800,
PAO2, AT4G07340, PRP39-2, AT2G43340, ATRER1C1, PAP19, AT1G80720, DAD2, AT4G00070, NTL8, LCR69, XGD1, PGSIP4, AT2G21210, DOF4.5, AT5G54460, AT1G51900, AT3G43310, AT4G35720, AT4G08310, SCPL45, AT2G03930, AT1G49952, HK5, AT1G04360,
AT1G11925, AT3G55170, PCN, AT4G14200, AT4G37440, KAB1, UBQ10, AT5G16280, AT5G65130, AT5G23575, AT5G40150, AT2G04750, PGM, AT4G08540, AT1G48090, AT3G01085, IDD14, AT4G10160, AT4G22770, ddf2, AT3G54200, AT5G42310, AT2G06095, AT4G37432, AT5G15008,
JMJD5, AT3G21475, SULTR3;4, NPGR2, AT2G29260, AT1G47460, AIG2, AT2G10840, AT2G04925, AT4G10490, AT3G01950, AT3G29152, CYP79B3, AT5G43260, AT3G27425, SMZ, AT5G19810, CRT1a, CDKE;1, CYP88A3, NDL2, AT1G13360, AT5G22150, TBL20, AT3G43832,
UBQ3, AT4G29700, SUS1, AT1G52600, AT2G01310, AT2G09890, AT2G41705, RPA32B, AT5G33350, SBT4.12, AT3G25120, AT5G56430, RSH2, GBF1, AT3G45310, STP1, AT5G62440, AT5G26015, AT2G46620, AT1G66090, PEN2, AT4G08876, AT3G50120, AT2G06960, AT2G37890,
AT1G08035, AT4G12820, ANAC087, AT1G61030, SP1L5, AT2G16980, AT4G32080, AT1G12190, AT1G06980, AT1G76405, AT1G36441, AT1G61065, SERK5, GA20OX3, J3, MTO2, AT1G61930, RAP2.2, CAT6, AT1G77405, emb1345, ADF5, SRP2, AT4G08850, AT3G42203,
AT1G58010, AT3G42545, ROT3, AT1G68260, AT5G65340, AT2G23060, AT1G33320, AT5G44950, AtMYB103, MEE14, NAC090, EMB2820, AT2G11891, WRKY41, AT1G30190, AT2G24285, AFB5, AT2G05087, AT5G64400, AT4G05590, AT1G21323, LOG1, AT1G57850, AT1G26930, DGK3,
AT2G15325, iqd15, AT1G35940, AT2G03740, EDA35, SKS6, PDLP7, AT2G47880, LEA3, AT5G54540, AT5G20885, AT4G12490, BSU1, CAC2, AT5G64590, AT5G46950, AT3G42206, AT2G38610, AT3G28280, AT1G66320, AT3G60680, AT4G10080, AT5G42825, LCR40, AT1G49700,
AT5G45660, XPB2, AT3G43175, AT3G57470, GATA1, AT2G46540, AT2G37880, AT1G68568, AT1G75550, AT1G08032, ABCB28, AT2G05690, AT3G42535, AT4G14548, AT4G06493, PUB39, TLP7, AT5G03100, AT1G33750, AT2G41960, AT1G21738, XID, AT3G02250, ERF38, AT2G06541,
AT4G22960, MEE3, AT5G28295, AT1G08125, CYC1BAT, AT3G42922, AT5G07842, PFD3, KEA5, AT4G17486, SEP1, AT5G18490, AT4G07320, RBL6, NST1, TSD2, ARLA1D, AT5G32621, INT2, AT1G04770, LHT2, AT4G35160, AT2G24760, AT5G02580, PRH75,
AT5G41430, AT5G41460, LCR67, POLD4, AT4G35785, AT3G18060, AHP4, AT1G44890, AT4G03376, AT4G22214, AT1G01640, AT2G04305, AT1G47930, TUB8, CYP71B11, AT5G65685, AT5G33410, ABR1, AT4G09647, AT1G69610, FH4, AT5G35470, WRKY14, AT2G06060, PXMT1,
AT3G32940, CHX24, AT4G15056, AT4G08336, AT5G01110, AT3G62080, AT2G36950, AT2G16010, AT1G35760, AT1G32360, PP2-A13, AT3G29560, AT2G14450, AT2G02590, AT5G23240, AT4G03916, AT4G17700, AT5G23850, ATHM3, GTG1, PFK7, CCR1, AT2G28200, AT3G25790, AT3G27884,
AT5G57480, AT3G59440, MYB112, AT3G15290, PP2-B2, AT1G64820, AT1G56145, PLL4, AT5G35070, LPAT4, HWI1, AT5G62330, AT1G43387, PRMT11, AT4G24025, PLL1, AT1G71700, CYP72C1, AT1G42490, TT10, PDF2, AT1G08985, AT1G12630, RBCS1A, AT1G58025,
AT1G36927, AT5G25320, AT5G52880, AT3G29220, AT5G65220, SLK1, AT4G23500, BIGYIN, AT5G39785, AT3G62529, AT2G45730, AT5G48730, CYP705A2, AT3G16432, AT2G20330, AT4G35080, BIP1, SVR1, NIMIN1, AT3G22710, GLYI7, RBE, CTF7, AT5G18130, TDR1,
AT5G48700, AT1G58460, AT3G59240, CRF2, CAX2, AT2G33620, HMA4, AT2G19140, AT5G38705, AT4G39840, UMAMIT45, AT4G16240, AT2G16365, AT5G33422, AT5G50050, MYB72, AT1G42520, AT2G16300, AT1G79720, AT5G30532, ASL15, AT3G14172, AT1G78450, BGAL15, AT5G09850,
AT5G64130, AT3G55420, AT3G42316, ARF20, YUC2, LCR29, AT5G26262, AT3G10185, AT3G53550, AT2G40240, CYP94D2, AT5G46260, AT5G53135, AT1G61490, UCL1, AT5G45230, SAG20, AT2G10450, TTN7, MYB23, AT1G11950, AT3G07200, Prx37, AT5G30207, GolS10,
AT1G07040, AT3G53080, AT4G08550, IQD27, AT4G30350, AT5G49530, AT5G39920, PPD5, 5PTASE11, AT4G17810, RAC2, AT5G10504, AT2G14950, LOG3, AT3G45070, AT5G60840, AT4G00940, PIN7, AT3G20015, OTLD1, AT2G06912, AT5G42190, MAF1, AT3G25750, TBL31,
MAPKKK15, AT5G28060, AT5G44150, AT2G24810, AT3G61370, AT5G49120, HR1, AT1G05550, CYP94C1, SCPL9, WRKY39, AT2G46060, AT1G61095, PORA, LEJ1, ALDH22A1, WRKY29, MIRO1, AT5G55855, AT5G07940, LOX5, RLT2, AT1G09010, HDG3, AT1G01390,
bZIP58, AT5G33300, AT5G28000, AT4G18000, AT2G33350, AT4G08370, AT2G13160, GATA29, AT3G07070, AT3G50020, UBC8, AT5G37440, APRL4, ckl5, AT2G28780, AT3G29120, AT1G42393, AT5G46530, AT3G23910, AT4G13968, AT3G24240, AT2G01818, AtIPCS2, AT2G38990, AT2G37520,
AIL6, ATPMEPCRC, AT5G35606, AT5G25310, MRU1, PAO1, AT5G56240, AT2G32210, AT5G42223, AT4G01090, AT3G42621, AT2G24750, scpl21, CYP79C1, AT5G49380, AT1G42700, AT1G34042, AT5G63070, MSRB2, AT1G71450, HMT-1, AT1G43624, CINV1, SAH7, AT1G56030,
AT2G37440, AT1G36485, AT1G61160, HTR12, TRM27, PIP1;4, MYB84, PUM8, AT5G05020, ABCG2, AT3G62940, AT5G16100, AT1G78250, ATHAL3B, IRE, AT4G36550, AT4G23110, ATDOF4.2, DEG7, NRT1:2, NF-YC7, AT5G23360, AT2G25697, AT4G30970, AT5G22960,
AT1G72270, NUB1, GUT15, AT3G63233, PYL6, AT2G30060, AT4G08145, AT3G55410, AT5G47930, AT1G71695, AT5G45240, AT2G18890, AT5G18750, PG1, AT5G45450, BIG, AT2G14510, CRK19, AT1G51300, AT3G49400, AT1G66530, AT3G61185, AT5G46840, MSRB6, AT1G75970,
IDD5, JR1, AT3G44713, AT1G62950, AOP1, SWEET3, AT5G54930, LECRKA4.2, AT3G44935, AT2G36220, AT3G19430, AT4G35837, GATA12, AT2G15580, AT3G30803, MIR397b, AGAL1, AT1G07135, AT1G80400, AT3G14030, AT3G26800, GSTU15, AT3G06660, AT5G35425, AT3G47410,
MYB104, AT3G08880, KPL, GLN1;4, AT4G37080, AT1G54640, AT3G42472, AT2G34700, AOS, FLA7, SVR7, AT3G29075, AT2G06822, AT4G39810, AT3G42570, FMO, AT5G51650, AGL98, AT5G22670, AT1G36406, AT4G14622, AT4G26485, AT4G07803, AT3G44096, SPX1,
LBD8, SCRL9, AT1G61255, MYB7, AT5G60390, AT1G11660, AT1G44224, AGP22, AT5G56140, AT4G15061, AT4G22217, AT2G38390, PPI2, AT1G19960, AT4G10150, AT1G02540, AT4G08347, AT1G30200, CNGC3, AT2G13980, MAP18, CBL2, AT4G27270, AT5G48710, CXIP2,
AT2G04795, AT4G24410, AT2G29970, AT2G17860, CYCA2;3, AT5G06400, PEX12, ADS2, AT2G36810, AT4G29440, AT2G06985, AT2G14796, GL22, HXK2, AT4G19740, AT1G53635, AT3G48745, AT2G13150, AT2G16668, AT3G21980, AT4G09470, AT5G45690, AT5G20000, AT3G59370, LBD42,
AT5G17720, AT4G21970, AT2G25770, AGP24, AG, AT3G45253, AT5G06020, AT5G37540, AT2G18196, TZP, AT1G37120, AT1G49000, ALDH6B2, AT3G32047, AT2G39415, AT1G36060, AT1G76510, AT5G27370, AT3G33148, MEE53, AT1G11265, AT2G34810, AT2G41800, TPPD, AT4G05071,
AT1G68250, AT1G30590, AT3G42200, AT3G28010, AT2G06830, AT2G36325, CRY1, A/N-InvD, AT3G05470, AT1G58040, AT4G26542, AT1G15590, RAP2.6, TEJ, AT1G36290, EARLI1, AT2G03260, AT1G64710, AT1G73760, GRP3S, CLE41, NAC050, AT2G19970, GSL03, AT2G14930,
emb1138, AT4G08520, GRXS13, AT5G28200, AT3G11580, AT2G24170, GATA11, MIR156c, AT3G03550, AT4G03740, KP1, C/VIF1, AT4G15715, AT3G43583, AT4G14305, CRCK3, MP, AT5G08240, AT1G69828, AT3G60613, AT3G62060, JAR1, RPL18AA, CSA1, NUDT17,
AT1G09680, IRX3, AT1G26190, MSH7, TPX1, AT2G03950, AT4G22790, UMAMIT30, nPAP, ACA2, RBX1, AT5G27820, GulLO5, AT5G57340, AT2G15292, AT4G23040, RBP1, PORB, AT2G32000, AT2G39710, AT4G08110, AT2G41930, AT2G40290, AT1G52191, AT1G04570
